rRNA (guanine) methyltransferase activity
Arabidopsis thaliana, Gene Ontology annotations

Catalysis of the reaction: S-adenosyl-L-methionine + rRNA = S-adenosyl-L-homocysteine + rRNA containing methylguanine.

Identifier: GO:0016435
Parent terms: is a rRNA methyltransferase activity
Child terms with annotated genes: rRNA (guanine-N2-)-methyltransferase activity (1); rRNA (guanine-N7-)-methyltransferase activity (1)
Aspect: molecular function
Evidence codes: IBA biological aspect of ancestor; IEA electronic annotation

Genes annotated directly (2):
- RID2 (S-adenosyl-L-methionine-dependent methyltransferases superfamily protein): enables, IEA; IBA
- AT4G25730 (FtsJ-like methyltransferase family protein): enables, IBA

Further genes annotated to more specific terms (2):
AT3G28460, AT5G50110
